# MP_INCREASED_PARTIAL_THROMBOPLASTIN_TIME

Organism: Mus musculus
Source: MSigDB 2026.2.Mm, Mammalian Phenotype Ontology

increased amount of time it takes blood to clot after the addition of phospholipid, calcium, and an activator, e.g., silica, kaolin; measure of the quality of the intrinsic and common coagulation pathways

Members (14):
F11, F7, Vwf, Txnip, Mgat2, Yod1, Bmal1, F12, Mgat4b, Klkb1, F9, Stxbp5l, Kng1, F5

Exact source: MP:0012359
